Gene list: LINC01151
Species: Homo sapiens
Database: Enrichr library lncHUB lncRNA Co-Expression
Set type: genes whose expression correlates most with the named gene across public RNA-seq samples
Resource: https://amp.pharm.mssm.edu/lnchub/

Genes (100):
ABCG8, UPB1, CYP2D6, HSD11B1, CFHR1, APOC1, AGMO, TF, ZNF511-PRAP1, RBP4, F12, ITIH1, HPX, ABCC2, HP, ASGR1, APOC4-APOC2, HGD, SLC30A10, SLC2A2, HPD, ACOT12, ITIH3, PKLR, A1BG,
CFHR2, CPB2, UGT2B15, PFKFB1, HPR, SERPINA10, SLC13A5, RTP3, CYP7A1, ADH6, ALB, GOLT1A, APOH, F2, MST1, SERPIND1, PIPOX, C8A, UGT1A1, TTPA, SLC27A5, CPN2, NR1I3, A1CF, ALDH1L1,
ANG, MLXIPL, ABCB4, DPYS, C8B, OTC, GAMT, HAO1, UGT1A3, MAT1A, TFR2, UGT2B10, F13B, APCS, UGT1A5, SLC38A3, PROC, EPHX1, GCKR, HJV, SERPINC1, PON1, CA5A, THPO, CCL16,
CYP27A1, AKR1C4, C4BPB, UGT1A4, AQP9, CFHR5, APOC4, AMBP, UGT2B4, ANGPTL3, HCN3, MASP2, APOA2, ITIH4, APOC2, AADAC, PRAP1, PLA2G12B, LEAP2, HSD17B6, CYP8B1, FUOM, C8G, MTTP, OSGIN1
